# Fibrosis

Organism: Mus musculus
Source: miEAA, miRWalk Diseases mature

microRNAs (18):
- mmu-miR-125b-5p
- mmu-miR-126a-3p
- mmu-miR-132-3p
- mmu-miR-133a-3p
- mmu-miR-155-5p
- mmu-miR-199b-3p
- mmu-miR-203-3p
- mmu-miR-206-3p
- mmu-miR-208a-3p
- mmu-miR-216a-5p
- mmu-miR-217-5p
- mmu-miR-21a-5p
- mmu-miR-221-3p
- mmu-miR-23b-3p
- mmu-miR-27b-3p
- mmu-miR-29b-3p
- mmu-miR-324-5p
- mmu-miR-326-3p
